Disease: Joubert Syndrome 27
Species: Danio rerio
Database: Alliance of Genome Resources disease annotations
Description: A Joubert syndrome that has material basis in homozygous or compound heterozygous mutation in the B9D1 gene on chromosome 17p11.
Identifier: DOID:0110996
Synonyms: JBTS27
Parent terms: is a Joubert syndrome; is a intellectual disability
Evidence codes: IEA electronic annotation

Associated genes (1):
- b9d1 (B9 domain containing 1): implicated via orthology, IEA based on B9D1 (Hsa)
